Organism: Candida albicans SC5314
Source: Gene Ontology annotations
Aspect: biological process
Evidence codes: IMP mutant phenotype

Genes annotated directly (1):
- MUP1 (Mup1p): acts upstream of or within, IMP PMID:29453849

GO term: methionine import across plasma membrane
The directed movement of methionine from outside of a cell, across the plasma membrane and into the cytosol.
Identifier: GO:1903692
Synonyms: methionine import into cell
Parent terms: is a methionine transport; is a amino acid import across plasma membrane; is a carboxylic acid transmembrane transport
